Term: ICD10:N25
Species: Homo sapiens
Database: DISEASES (Jensen lab), knowledge channel; confidence from 1 to 5

Genes annotated directly (2):
- AVPR2 (arginine vasopressin receptor 2): confidence 5, MedlinePlus
- AQP2 (aquaporin 2): confidence 5, MedlinePlus
